methionine metabolic process (GO:0006555)
Homo sapiens, miEAA, GO Annotations indirect mature

microRNAs (184):
hsa-miR-4999-3p, hsa-miR-5590-3p, hsa-miR-3689a-3p, hsa-miR-4468, hsa-miR-548ad-5p, hsa-miR-574-5p, hsa-miR-4728-5p, hsa-miR-616-3p, hsa-miR-548aw, hsa-miR-4665-5p, hsa-miR-548a-5p, hsa-miR-6760-3p, hsa-miR-548d-5p, hsa-miR-6870-5p, hsa-miR-4525, hsa-miR-6867-5p, hsa-miR-744-5p, hsa-miR-424-5p, hsa-miR-626, hsa-miR-4282, hsa-miR-548au-5p, hsa-miR-665, hsa-miR-3613-3p, hsa-miR-5010-5p, hsa-miR-142-5p,
hsa-miR-625-5p, hsa-miR-548aj-5p, hsa-miR-4778-3p, hsa-miR-7111-5p, hsa-miR-2681-5p, hsa-miR-6814-5p, hsa-miR-877-5p, hsa-miR-548w, hsa-miR-106b-5p, hsa-miR-124-3p, hsa-miR-340-5p, hsa-miR-4252, hsa-miR-103a-3p, hsa-miR-1468-3p, hsa-miR-193b-3p, hsa-miR-17-3p, hsa-miR-324-3p, hsa-miR-548i, hsa-miR-649, hsa-miR-372-5p, hsa-miR-548aq-5p, hsa-miR-6729-5p, hsa-miR-195-5p, hsa-miR-661, hsa-miR-7847-3p,
hsa-miR-548ag, hsa-miR-6499-3p, hsa-miR-548g-5p, hsa-miR-203a-5p, hsa-miR-19a-3p, hsa-miR-4723-5p, hsa-miR-92a-2-5p, hsa-miR-16-5p, hsa-miR-378g, hsa-miR-1285-3p, hsa-miR-219b-3p, hsa-miR-506-5p, hsa-miR-548ar-5p, hsa-miR-19b-3p, hsa-miR-7106-5p, hsa-miR-548y, hsa-miR-548c-5p, hsa-miR-3689b-3p, hsa-miR-6876-5p, hsa-miR-371a-5p, hsa-miR-766-3p, hsa-miR-377-5p, hsa-miR-383-3p, hsa-miR-6511a-5p, hsa-miR-139-3p,
hsa-miR-4455, hsa-miR-3689c, hsa-miR-7-1-3p, hsa-miR-1827, hsa-miR-2467-3p, hsa-miR-149-3p, hsa-miR-4756-3p, hsa-miR-34b-3p, hsa-miR-4318, hsa-miR-4472, hsa-miR-4726-5p, hsa-miR-558, hsa-miR-3713, hsa-miR-6780a-5p, hsa-miR-548b-5p, hsa-miR-7114-5p, hsa-miR-197-3p, hsa-miR-548ab, hsa-miR-4452, hsa-miR-423-3p, hsa-miR-548j-5p, hsa-miR-6720-5p, hsa-miR-3614-5p, hsa-miR-765, hsa-miR-548ae-5p,
hsa-miR-548ap-5p, hsa-miR-7851-3p, hsa-miR-373-5p, hsa-miR-7703, hsa-miR-3612, hsa-miR-324-5p, hsa-miR-1273h-5p, hsa-miR-6512-3p, hsa-miR-6785-5p, hsa-miR-4257, hsa-miR-764, hsa-miR-548ay-5p, hsa-miR-3160-3p, hsa-miR-4486, hsa-miR-3187-5p, hsa-miR-26b-5p, hsa-miR-4480, hsa-miR-1200, hsa-miR-1910-3p, hsa-miR-1292-3p, hsa-miR-6876-3p, hsa-miR-4714-3p, hsa-miR-490-3p, hsa-miR-149-5p, hsa-miR-6840-3p,
hsa-miR-939-3p, hsa-miR-6516-5p, hsa-miR-302f, hsa-miR-6779-5p, hsa-miR-548bb-5p, hsa-miR-6086, hsa-miR-4649-5p, hsa-miR-4487, hsa-miR-508-5p, hsa-miR-215-3p, hsa-miR-4640-5p, hsa-miR-1972, hsa-miR-3192-5p, hsa-miR-766-5p, hsa-miR-15b-5p, hsa-miR-548h-5p, hsa-miR-15a-5p, hsa-miR-5186, hsa-miR-4768-3p, hsa-miR-711, hsa-miR-508-3p, hsa-miR-6838-5p, hsa-let-7a-5p, hsa-miR-548x-5p, hsa-miR-616-5p,
hsa-miR-612, hsa-miR-548am-5p, hsa-miR-6883-5p, hsa-miR-3978, hsa-miR-378a-5p, hsa-miR-4680-3p, hsa-miR-548o-5p, hsa-miR-650, hsa-miR-6799-5p, hsa-miR-4447, hsa-miR-559, hsa-miR-6508-3p, hsa-miR-548ak, hsa-miR-3140-5p, hsa-miR-7154-3p, hsa-miR-22-3p, hsa-miR-6500-3p, hsa-miR-125a-3p, hsa-miR-497-5p, hsa-miR-455-3p, hsa-miR-4793-3p, hsa-miR-6816-3p, hsa-miR-30b-3p, hsa-miR-6894-5p, hsa-miR-3934-5p,
hsa-miR-548as-5p, hsa-miR-6860, hsa-miR-4476, hsa-miR-5698, hsa-miR-5189-5p, hsa-miR-9-5p, hsa-miR-371b-5p, hsa-miR-548q, hsa-miR-548f-5p
